mmu-miR-295-3p
Mus musculus, Enrichr library miRTarBase 2017

Set type: experimentally supported targets of a microRNA
Resource: http://mirtarbase.mbc.nctu.edu.tw/

Genes (61):
Nfatc3 Acat1 Glrx2 Trim56 Chic1 Mau2 Usp45 Galnt4 Grm1 Kif5b C8ORF34 Tprkb Nol10 Hyal1 Adarb1 Anapc16 Gabpb1 Asxl2 Ercc4 Hecw1 Ubxn2a Stxbp4 Emc8 Camk4 Ogdh
Lpl Mc1r Elf1 Tmlhe Fam168b Hpgds Cntn2 Nav1 Npy1r Il10rb Abl2 Gad2 Cd300a Ca5b Cdkn1a Luc7l2 Cxcl11 Mtif2 Pwwp2a Chrnb4 Nucleolin Slc6a2 Ybey Myl6b Ddx11
Dkc1 Tmem245 Zbtb41 Tns4 Mpv17 Mpp7 Glyctk Magt1 Samd8 Chek2 Fbxl3
